Organism: Homo sapiens
Source: Enrichr library ARCHS4 TFs Coexp
Set type: genes whose expression correlates most with the named gene across public RNA-seq samples
Resource: http://amp.pharm.mssm.edu/archs4

Genes (299):
TRAPPC2B, RP11-356M20.2, AC019181.3, DOK2, ACO2, WDR1, RPS15AP25, RP11-79E3.1, RPL23AP37, P4HB, DCUN1D4, SELPLG, PTPN1, ZNF524, PES1, SART1, RP11-77K12.1, ADRM1, RP11-318C24.1, VPS11, RP11-452G18.2, POR, UBA52P5, EMD, PSMG4,
MRPL12, PRMT2IP, RPL23AP8, TMEM250, MRPL9, ZNF768, RPL28, NOC4L, HNRNPA1P44, DUXAP7, ACADS, ACADVL, STUB1, RPL24P7, DDX54, IRAK1, TMEM109, EIF3G, RP11-51L5.2, DHX40, SLC35B2, SMARCD2, GTF3C5, RPN1, RPL17P44,
CCDC144CP, COASY, DDX50, SHMT1, ADCY3, STK25, TMEM214, RP11-382H24.2, RP4-583P15.14, SNRPA, LMAN2, TRPC4AP, PA2G4P4, RPL23AP42, RPS3P7, MPPE1, MOGS, SCAND1, CYP4F29P, RPL31P7, LONP1, RPL23AP19, TEX261, RPL35P1, RAB5C,
PRELID1, NAPA, PHB2, CRTC2, RPS15AP11, PYCR3, RIC8A, AC008914.1, DOHH, CYC1, BOP1, CDC37, SMCR8, RP11-1110J8.1, RP11-313E4.1, CXXC1, CLPTM1, GZMM, RP11-348H3.2, RPL23AP48, ADAMTSL5, SMG5, ABHD17A, PA2G4P2, INO80E,
ZNF428, RPL23AP29, HOXB7, FKBP2, IGFLR1, CCDC86, RPS12P21, PTGES2, MED16, FAM133DP, APOL2, IGHVII-44-3, RPL13AP25, PODN, FBXL6, TOMM40, NAA80, DNPEP, PRPF19, PLEKHF1, CTB-88F18.3, GSK3A, CD200R1, UBE2J2, FBXL15,
CENPB, AC009474.2, ELOCP2, ESRRA, ABC13-47488600E17.1, ATP1B3, HEBP2, IPO4, UQCRFS1, SLC2A14, ZNFX1, MAP1S, DDX20, RPSAP5, TOP3B, MIA3, ZBTB7A, NDUFV1, KXD1, SLC25A33, EDC4, TUFM, OAZ1, RP5-1057J7.1, BSG,
ANKS3, RPSAP43, RAC2, UBA1, RP11-192C21.1, DVL1, LSM7, RAB38, ARF1, NAA16, CD300A, R3HDM2P2, IFNAR2, SCYL1, RFNG, TEPSIN, OR6K1P, RBM14, USP19, RPS2P55, CTDSP1, DPH7, ADGRG1, CTD-2510F5.6, SCML4,
CBX1, ATAD3A, PTBP1, KRT8P48, PSMD3, RNF40, ST3GAL4, RP11-889L3.1, CDC34, ZNF174, C8orf74, PIGO, RP11-345J4.6, RPL36AP21, FAM78A, NME2, MEPCE, STK17A, DHX38, HSF1, AC004453.8, RP5-1120P11.4, GPS1, CHCHD2, DNAL1,
YKT6, POLD2, LIME1, DDOST, EIF4H, U2AF2, SEC61A1, RBM42, RPL23AP18, HECTD3, RPL29P12, GUCY1B2, NCLN, DUSP7, PRMT1, POLRMT, RPRD1B, NUCB1, C2CD4D, FOXO3, MVD, NME2P1, RNF167, RP11-454H13.1, TLN1,
REL, ZNF580, MAP2K7, DDX27, RP4-777O23.3, RP1-292B18.1, FASTK, AC009963.6, CD247, RPL24P2, RPSAP10, SNRNP25, RP11-1134I14.2, AKT1S1, SCMH1, ARL5C, RP11-475C16.1, INAFM1, RPL29P11, FUBP3, MRPS34, CENPT, RNPEPL1, AJM1, PCYT2,
COA8, CFDP1, RPS15AP24, EEF1AKMT2, ARHGDIA, RP11-364B6.2, SSBP4, SCAP, APH1A, RPL32P34, GTPBP6, FCRL6, FAF2, RPL23AP77, CCM2, RPL27AP, SELENOV, RP11-200A13.2, SMIM26, SLC39A1, SKAP1, AP000295.9, ILRUN, SLC25A10, GS1-393G12.13,
SEC24C, NELFB, PYCR2, NOC2L, HINT2, KRI1, USP39, PCBP1, SLC1A7, MXD4, KRT8P12, RFX1, PTMAP3, CLUH, PSME3, RPL23AP61, IL17RE, PHF23, TMUB1, ARL14EP, SCAMP2, COPE, RP11-364M6.1, RPS7P4

Gene set: PREB human tf ARCHS4 coexpression
